Eicosanoid metabolism via lipooxygenases LOX
Homo sapiens, Harmonizome dataset WikiPathways Pathways 2024

Link: https://www.wikipathways.org/pathways/WP4721.html
Set type: pathway
Association: protein-pathway associations from curated pathways
Measurement: association by literature curation

Genes (28):
DPEP1, ACOX1, TRPA1, ALOX12, PTGR2, LTB4R, LTC4S, ACOX3, EHHADH, LTA4H, HPGD, CYP4F2, ACOX2, LTB4R2, TRPV1, PPARD, GGT5, CYP4A22, ALOX5, FPR2, ACAA1, PTGR1, CYP4F12, CYSLTR2, ALOX15,
PPARA, CYSLTR1, CYP4A11
